microRNA set: positive regulation of mitotic cell cycle DNA replication (GO:1903465)
Species: Rattus norvegicus
Database: miEAA, GO Annotations indirect mature

microRNAs (1):
- rno-miR-214-3p
